GO Biological Process Annotations 2023
Organism: Homo sapiens
Source: Harmonizome
curated annotations of genes with biological processes

## DNA methylation on cytosine
The covalent transfer of a methyl group to C-5 or N-4 of cytosine in a DNA molecule. (Gene Ontology, GO_0032776)
Genes: DNMT1, DNMT3A, DNMT3B, DNMT3L

## chitin metabolic process
The chemical reactions and pathways involving chitin, a linear polysaccharide consisting of beta-(1->4)-linked N-acetyl-D-glucosamine residues. (Gene Ontology, GO_0006030)
Genes: CHI3L1, CHI3L2, CHIA, CHIT1, CTBS, OVGP1

## response to lipoic acid
Genes: GLDC

## GABAergic neuron differentiation
The process in which a neuroblast acquires the specialized structural and functional features of a GABAergic neuron. (Gene Ontology, GO_0097154)
Genes: ASCL1, INHBA

## D-amino acid transport
The directed movement of the D-enantiomer of an amino acid into, out of or within a cell, or between cells, by means of some agent such as a transporter or pore. (Gene Ontology, GO_0042940)
Genes: SLC1A1, SLC7A10

## regulation of granulosa cell apoptotic process
Genes: BOK

## mitotic sister chromatid biorientation
Genes: BOD1

## regulation of blood vessel remodeling
Any process that modulates the rate, frequency or extent of blood vessel remodeling, the reorganization or renovation of existing blood vessels. (Gene Ontology, GO_0060312)
Genes: CEACAM1, CST3, FLT4, NRG1, TGFB1, TMBIM1

## MAPK export from nucleus
The directed movement of a MAP kinase from the nucleus to the cytoplasm. (Gene Ontology, GO_0045204)
Genes: DUSP16, STYX

## cellular nitrogen compound catabolic process
The chemical reactions and pathways resulting in the breakdown of organic and inorganic nitrogenous compounds. (Gene Ontology, GO_0044270)
Genes: CYP2D7, CYP3A4, CYP3A5, MPST, TST

## hyperosmotic salinity response
Any process that results in a change in state or activity of a cell or an organism (in terms of movement, secretion, enzyme production, gene expression, etc.) as a result of detection of, or exposure to, an increase in the concentration of salt (particularly but not exclusively sodium and chloride ions) in the environment. (Gene Ontology, GO_0042538)
Genes: AKR1B1

## positive regulation of heart induction
Any process that activates or increases the frequency, rate or extent of heart induction. (Gene Ontology, GO_1901321)
Genes: DKK1, MESP1

## anterior/posterior axis specification, embryo
The specification of the anterior/posterior axis of the embryo by the products of genes expressed maternally and genes expressed in the zygote. (Gene Ontology, GO_0008595)
Genes: FZD5, HOXD8, TBXT, TASOR, TBX3, CRIPTO

## negative regulation of glutamate metabolic process
Any process that stops, prevents, or reduces the frequency, rate or extent of glutamate metabolic process. (Gene Ontology, GO_2000212)
Genes: ATCAY

## regulation of 1-phosphatidylinositol 4-kinase activity
Any process that modulates the activity of the enzyme 1-phosphatidylinositol 4-kinase. (Gene Ontology, GO_0043126)
Genes: CD81

## muscle cell fate specification
The process in which a cell becomes capable of differentiating autonomously into a muscle cell in an environment that is neutral with respect to the developmental pathway; upon specification, the cell fate can be reversed. (Gene Ontology, GO_0042694)
Genes: MYL2

## glycyl-tRNA aminoacylation
The process of coupling glycine to glycyl-tRNA, catalyzed by glycyl-tRNA synthetase. In tRNA aminoacylation, the amino acid is first activated by linkage to AMP and then transferred to either the 2'- or the 3'-hydroxyl group of the 3'-adenosine residue of the tRNA. (Gene Ontology, GO_0006426)
Genes: GARS1

## myoblast development
The process whose specific outcome is the progression of the myoblast over time, from its formation to the mature structure. A myoblast is a mononucleate cell type that, by fusion with other myoblasts, gives rise to the myotubes that eventually develop into skeletal muscle fibers. (Gene Ontology, GO_0048627)
Genes: SDC1, SOX15

## malonyl-CoA catabolic process
The chemical reactions and pathways resulting in the breakdown of malonyl-CoA, the S-malonyl derivative of coenzyme A. (Gene Ontology, GO_2001294)
Genes: MLYCD, NUDT19, NUDT7, NUDT8

## response to symbiotic bacterium
Any process that results in a change in state or activity of a cell or an organism (in terms of movement, secretion, enzyme production, gene expression, etc.) as a result of a stimulus from a symbiotic bacterium, a bacterium living in close physical association with another organism. (Gene Ontology, GO_0009609)
Genes: C4BPA, C4BPB, REG3A, SLC22A5

## negative regulation of tooth mineralization
Any process that stops, prevents, or reduces the frequency, rate or extent of tooth mineralization, the deposition of calcium salts in tooth structures. (Gene Ontology, GO_0070171)
Genes: ASPN, BCOR

## intestinal stem cell homeostasis
Genes: LPCAT3, PLA2G2A, ZNHIT1

## epiboly
The expansion of one cell sheet over other cells or yolk. (Gene Ontology, GO_0090504)
Genes: MEGF8

## wax biosynthetic process
The chemical reactions and pathways resulting in the formation of wax, which includes C16 and C18 fatty acids. (Gene Ontology, GO_0010025)
Genes: AWAT1, AWAT2, FAR1, FAR2

## regulation of amacrine cell differentiation
Genes: DLX1, DLX2, POU4F2

## proteasomal ubiquitin-independent protein catabolic process
The chemical reactions and pathways resulting in the breakdown of a protein or peptide by hydrolysis of its peptide bonds that is mediated by the proteasome but do not involve ubiquitin. (Gene Ontology, GO_0010499)
Genes: ENC1, NFE2L2, PSME4

## N-terminal peptidyl-glycine methylation
Genes: NTMT1

## beta-alanine biosynthetic process via 3-ureidopropionate
Genes: UPB1

## pyrimidine deoxyribonucleoside monophosphate catabolic process
The chemical reactions and pathways resulting in the breakdown of pyrimidine deoxynucleoside monophosphate, a compound consisting of a pyrimidine base linked to a deoxyribose sugar esterified with phosphate on the sugar. (Gene Ontology, GO_0009178)
Genes: UPP2

## methionyl-tRNA aminoacylation
The process of coupling methionine to methionyl-tRNA, catalyzed by methionyl-tRNA synthetase. In tRNA aminoacylation, the amino acid is first activated by linkage to AMP and then transferred to either the 2'- or the 3'-hydroxyl group of the 3'-adenosine residue of the tRNA. (Gene Ontology, GO_0006431)
Genes: MARS1, MARS2

